microRNA set: DNA-dependent protein kinase activity (GO:0004677)
Species: Mus musculus
Database: miEAA, GO Annotations indirect mature

microRNAs (12):
- mmu-miR-3100-3p
- mmu-miR-704
- mmu-miR-377-3p
- mmu-miR-467f
- mmu-miR-342-3p
- mmu-miR-669c-3p
- mmu-miR-324-3p
- mmu-miR-672-3p
- mmu-miR-466f-5p
- mmu-miR-466f-3p
- mmu-miR-542-3p
- mmu-miR-466q
